# PMC7889351-6664453.f1.docx-25-ROS Promoter Genes ROS1

Organism: Homo sapiens
Source: Enrichr library Rummagene kinases
Set type: gene sets mined from supplementary tables of open-access papers
Resource: https://rummagene.com/

Genes (56):
CREG1, SFTPC, MAP3K3, NMI, CDH1, IFITM2, ARC, IGFBP4, NPR3, IL10RA, TRADD, CDK6, PTK2B, SLC30A1, IFITM3, TLR6, FOS, NEURL3, TNFSF13, SETSIP, PIM1, ELOVL3, TCF19, IL7R, AKAP10,
LAMC3, NEIL3, RCSD1, AMPD3, C3AR1, EIF2AK2, SET, MOSPD2, SPRY2, ADCY3, CCR1, VCAM1, EPS15, PELI2, MTSS1, TLR4, CENPA, PPP1R3C, RFFL, ZMYND8, IL10, ICAM2, CD163, C3, CH25H,
IRF4, CAMP, HCK, NHLRC1, ITPKB, CSF1R

Study: PMC7889351
